Organism: Homo sapiens
Source: DisGeNET, all sources
Class: Disease or Syndrome

Score 0.3 or more (1):
PMP22

Score below 0.1, mostly text-mined (6):
- CXCL2 (C-X-C motif chemokine ligand 2)
- HNRNPA1 (heterogeneous nuclear ribonucleoprotein A1)
- IFNG (interferon gamma)
- CXCR2 (C-X-C motif chemokine receptor 2)
- MOG (myelin oligodendrocyte glycoprotein)
- VIP (vasoactive intestinal peptide)

Disease: Acute Infective Polyneuritis
UMLS: C3542501
